Organism: Bos taurus
Source: Gene Ontology annotations
Aspect: biological process
Evidence codes: IBA biological aspect of ancestor; IEA electronic annotation; ISS sequence or structural similarity

Genes annotated directly (3):
- ST6GAL2 (ST6 beta-galactoside alpha-2,6-sialyltransferase 2): involved in, IBA
- ST8SIA4 (ST8 alpha-N-acetyl-neuraminide alpha-2,8-sialyltransferase 4): involved in, IEA; ISS
- C13H20orf173 (chromosome 13 C20orf173 homolog): involved in, IBA

Genes annotated directly: involved in, IEA (5):
ST3GAL1, ST3GAL4, ST6GAL1, ST8SIA2, ST8SIA3

GO term: sialylation
The covalent attachment of sialic acid to a substrate molecule.
Identifier: GO:0097503
Parent terms: is a macromolecule modification
